Organism: Drosophila melanogaster
Source: Alliance of Genome Resources curated wild-type expression

Genes expressed here (4):
- amon (amontillado): (third instar larval stage, immunohistochemistry) PMID:19559693; (wandering third instar larval stage, in situ reporter) PMID:21138435
- Capa (Capability): (wandering third instar larval stage, immunohistochemistry) PMID:21138435
- CenB1A (Centaurin beta 1A): (larval stage, in situ reporter) PMID:11223816
- l(2)Mai179: (larval stage, in situ reporter) PMID:11223816

Structure: larval subesophageal Capability neuron
Larval Capability-releasing neuron with its cell body in the posterior medial labial neuromere (Siegmund and Korge, 2001; Kean et al., 2002; Huckesfeld et al., 2021). There is one of these cells on each side, with a large cell body (Kean et al., 2002; Huckesfeld et al., 2021). It develops from neuroblast NB5-3 during embryogenesis (Gabilondo et al., 2011). Its axon runs on an outwardly curved path toward the dorsal midline, crosses it, and projects to the cerebral ganglion before joining the nervus corporis cardiaci (Siegmund and Korge, 2001; Kean et al., 2002). It has peptide release sites in the corpus cardiacum and the aorta (Huckesfeld et al., 2021).
Identifier: FBbt:00047738
Synonyms: larval corpus cardiacum innervating neuron CC-MS 2; larval corpus cardiacum innervating neurosecretory neuron of the medial subesophageal ganglion 2; larval SECA neuron; larval SEZ-NSC Capa
Parent terms: is a embryonic/larval corpus cardiacum innervating neuron; is a larval Capability neuron; is a NB5-3 lineage primary neuron; is a larval efferent neuron; is a larval ring gland projection neuron; is a gnathal ganglion neuron
